# MARK3 (microtubule affinity regulating kinase 3)

Organism: Homo sapiens
Source: KEA3, PhosD.All library
Content: substrates predicted by PhosD

Predicted substrates (58):
- EGFR (epidermal growth factor receptor)
- PRKACG (protein kinase cAMP-activated catalytic subunit gamma)
- IKBKB (inhibitor of nuclear factor kappa B kinase subunit beta)
- PPP2R5C (protein phosphatase 2 regulatory subunit B'gamma)
- TSSK1B (testis specific serine kinase 1B)
- PRKCQ (protein kinase C theta)
- CLTC (clathrin heavy chain)
- CAMKK2 (calcium/calmodulin dependent protein kinase kinase 2)
- NEK1 (NIMA related kinase 1)
- PDPK1 (3-phosphoinositide dependent protein kinase 1)
- CSK (C-terminal Src kinase)
- ATM (ATM serine/threonine kinase)
- APC (APC regulator of Wnt signaling pathway)
- PRKACB (protein kinase cAMP-activated catalytic subunit beta)
- DYRK1B (dual specificity tyrosine phosphorylation regulated kinase 1B)
- GRK2 (G protein-coupled receptor kinase 2)
- PPP2R1A (protein phosphatase 2 scaffold subunit Aalpha)
- STK11 (serine/threonine kinase 11)
- PPP2R5D (protein phosphatase 2 regulatory subunit B'delta)
- MIEF1 (mitochondrial elongation factor 1)
- NBN (nibrin)
- PPP2R1B (protein phosphatase 2 scaffold subunit Abeta)
- AURKA (aurora kinase A)
- GSK3A (glycogen synthase kinase 3 alpha)
- PPP2R5E (protein phosphatase 2 regulatory subunit B'epsilon)
- RNF8 (ring finger protein 8)
- PRKAA1 (protein kinase AMP-activated catalytic subunit alpha 1)
- ATR (ATR checkpoint kinase)
- KPNA2 (karyopherin subunit alpha 2)
- LATS2 (large tumor suppressor kinase 2)
- CHEK2 (checkpoint kinase 2)
- DYRK1A (dual specificity tyrosine phosphorylation regulated kinase 1A)
- BRAF (B-Raf proto-oncogene, serine/threonine kinase)
- PLK3 (polo like kinase 3)
- KSR1 (kinase suppressor of ras 1)
- CDK16 (cyclin dependent kinase 16)
- LCK (LCK proto-oncogene, Src family tyrosine kinase)
- MDC1 (mediator of DNA damage checkpoint 1)
- PPP2R5B (protein phosphatase 2 regulatory subunit B'beta)
- LIMK1 (LIM domain kinase 1)
- SIK1 (salt inducible kinase 1)
- PLK1 (polo like kinase 1)
- PPP2R5A (protein phosphatase 2 regulatory subunit B'alpha)
- DAPK3 (death associated protein kinase 3)
- PIM1 (Pim-1 proto-oncogene, serine/threonine kinase)
- SRPK1 (SRSF protein kinase 1)
- SRC (SRC proto-oncogene, non-receptor tyrosine kinase)
- SAAL1 (serum amyloid A like 1)
- GSK3B (glycogen synthase kinase 3 beta)
- MAP3K3 (mitogen-activated protein kinase kinase kinase 3)
- RAF1 (Raf-1 proto-oncogene, serine/threonine kinase)
- LRRK2 (leucine rich repeat kinase 2)
- PRKDC (protein kinase, DNA-activated, catalytic subunit)
- EEF2K (eukaryotic elongation factor 2 kinase)
- PPP1R8 (protein phosphatase 1 regulatory subunit 8)
- PKP2 (plakophilin 2)
- MARK2 (microtubule affinity regulating kinase 2)
- MARK3 (microtubule affinity regulating kinase 3)
